# Adipose-derived Stem cell:Visceral Adipose Tissue

Organism: Homo sapiens
Source: Enrichr library CellMarker Augmented 2021
Set type: marker genes of a cell type
Resource: http://biocc.hrbmu.edu.cn/CellMarker/

Genes (100):
- FRZB (frizzled related protein)
- NFASC (neurofascin)
- COL16A1 (collagen type XVI alpha 1 chain)
- RASL12 (RAS like family 12)
- KDR (kinase insert domain receptor)
- PCDHGB7 (protocadherin gamma subfamily B, 7)
- MAP6 (microtubule associated protein 6)
- ZNF532 (zinc finger protein 532)
- THBS2 (thrombospondin 2)
- CAMK1G (calcium/calmodulin dependent protein kinase IG)
- MXRA5 (matrix remodeling associated 5)
- C1QTNF5 (C1q and TNF related 5)
- SPARCL1 (SPARC like 1)
- PLPP3 (phospholipid phosphatase 3)
- EDIL3 (EGF like and discoidin domains 3)
- ARMCX1 (armadillo repeat containing X-linked 1)
- SHROOM4 (shroom family member 4)
- ID4 (inhibitor of DNA binding 4)
- NTRK2 (neurotrophic receptor tyrosine kinase 2)
- TRIM2 (tripartite motif containing 2)
- TMEM35A (transmembrane protein 35A)
- FGF14 (fibroblast growth factor 14)
- CORO2B (coronin 2B)
- ADGRL4 (adhesion G protein-coupled receptor L4)
- COL4A1 (collagen type IV alpha 1 chain)
- COL1A2 (collagen type I alpha 2 chain)
- FBXL7 (F-box and leucine rich repeat protein 7)
- FAM107A (family with sequence similarity 107 member A)
- NTM (neurotrimin)
- KCNIP1 (potassium voltage-gated channel interacting protein 1)
- DKK3 (dickkopf Wnt signaling pathway inhibitor 3)
- SEMA6D (semaphorin 6D)
- GPRC5B (G protein-coupled receptor class C group 5 member B)
- STMN2 (stathmin 2)
- LAMA2 (laminin subunit alpha 2)
- ARMCX2 (armadillo repeat containing X-linked 2)
- ATP1A2 (ATPase Na+/K+ transporting subunit alpha 2)
- EDNRB (endothelin receptor type B)
- OPCML (opioid binding protein/cell adhesion molecule like)
- PTPRD (protein tyrosine phosphatase receptor type D)
- PRICKLE2 (prickle planar cell polarity protein 2)
- CNN3 (calponin 3)
- LDB2 (LIM domain binding 2)
- ZNF454 (zinc finger protein 454)
- PLPPR4 (phospholipid phosphatase related 4)
- SGIP1 (SH3GL interacting endocytic adaptor 1)
- NRP2 (neuropilin 2)
- PAMR1 (peptidase domain containing associated with muscle regeneration 1)
- TEK (TEK receptor tyrosine kinase)
- TCEAL5 (transcription elongation factor A like 5)
- ITGB8 (integrin subunit beta 8)
- TAGLN3 (transgelin 3)
- DOK5 (docking protein 5)
- TMEM132C (transmembrane protein 132C)
- TMEM178A (transmembrane protein 178A)
- RNF180 (ring finger protein 180)
- POSTN (periostin)
- RCAN2 (regulator of calcineurin 2)
- CX3CL1 (C-X3-C motif chemokine ligand 1)
- SEMA5A (semaphorin 5A)
- THY1 (Thy-1 cell surface antigen)
- CHRDL1 (chordin like 1)
- FIBIN (fin bud initiation factor homolog)
- F3 (coagulation factor III, tissue factor)
- TNC (tenascin C)
- DRC11 (dynein regulatory complex subunit 11)
- NACAD (NAC alpha domain containing)
- HEPH (hephaestin)
- SHISA6 (shisa family member 6)
- GJA1 (gap junction protein alpha 1)
- DCLK1 (doublecortin like kinase 1)
- CDH11 (cadherin 11)
- CNTN3 (contactin 3)
- PHLDB1 (pleckstrin homology like domain family B member 1)
- FGF1 (fibroblast growth factor 1)
- PDPN (podoplanin)
- CD200 (CD200 molecule)
- TMEM47 (transmembrane protein 47)
- BAALC (BAALC binder of MAP3K1 and KLF4)
- TENM4 (teneurin transmembrane protein 4)
- TCEAL7 (transcription elongation factor A like 7)
- CHL1 (cell adhesion molecule L1 like)
- DPYSL3 (dihydropyrimidinase like 3)
- NDN (necdin, MAGE family member)
- PTPRZ1 (protein tyrosine phosphatase receptor type Z1)
- ISLR (immunoglobulin superfamily containing leucine rich repeat)
- MAPK10 (mitogen-activated protein kinase 10)
- PDGFRA (platelet derived growth factor receptor alpha)
- ANGPTL2 (angiopoietin like 2)
- PTN (pleiotrophin)
- NAV1 (neuron navigator 1)
- CADM3 (cell adhesion molecule 3)
- PLP1 (proteolipid protein 1)
- SFRP1 (secreted frizzled related protein 1)
- TCEAL2 (transcription elongation factor A like 2)
- CYYR1 (cysteine and tyrosine rich 1)
- RGS7BP (regulator of G protein signaling 7 binding protein)
- KCNQ3 (potassium voltage-gated channel subfamily Q member 3)
- PHYHIP (phytanoyl-CoA 2-hydroxylase interacting protein)
- EFS (embryonal Fyn-associated substrate)
